Organism: Homo sapiens
Source: Enrichr library COMPARTMENTS Curated 2025
Set type: proteins located in a subcellular compartment
Resource: https://compartments.jensenlab.org/Search

Genes (1000):
A4GALT, A4GNT, ABCA12, ABCA6, ABCA7, ABCB6, ABCG1, ACAN, ACBD3, ACD, ACER2, ACER3, ACHE, ACO1, ACSL3, ADAM10, ADAM17, ADCY8, ADRB2, AGBL4, AGPAT3, AGRN, AGRP, AGTRAP, AHSG,
AJUBA, AKAP9, AKR1B10, AKR7A2, AKR7A3, ALKBH5, ALX1, AMFR, ANGEL1, ANK3, AOC3, AP1AR, AP1B1, AP1M1, AP1M2, AP1S1, AP1S2, AP1S3, AP2A1, AP3B1, AP3S1, AP4E1, AP4S1, APBA1, APBB2,
APH1B, APLP1, APOE, APOO, APP, ARCN1, ARF1, ARF3, ARF4, ARFGAP3, ARFGEF1, ARFIP1, ARFIP2, ARFRP1, ARHGAP21, ARHGAP32, ARL2, ARL3, ARMH3, ARSL, ARTN, ASAH2, ASAP1, ASAP2, ASH1L,
ASIC1, ATAT1, ATF6, ATF6B, ATG9A, ATP11A, ATP1A3, ATP2C1, ATP6V0A1, ATP6V0A2, ATP6V0C, ATP6V1A, ATP6V1D, ATP6V1F, ATP6V1H, ATP7A, ATP7B, ATP8A2, ATP9A, ATP9B, ATXN2, AVPR1B, AZIN2, B2M, B3GAT1,
B4GALNT1, B4GALNT2, B4GALNT3, B4GALT1, B4GALT2, B4GALT3, B4GALT4, B4GALT7, B4GAT1, BACE1, BAIAP3, BARX2, BCAN, BCL11B, BCL6, BCL9, BDKRB2, BET1, BET1L, BGN, BICD1, BICD2, BIRC6, BIRC7, BOK,
BPNT2, BSG, BST2, C1GALT1, C1GALT1C1, CA4, CABP1, CABP2, CABP7, CALN1, CALU, CAND1, CANT1, CAPN2, CASD1, CBL, CBY1, CCDC110, CCDC170, CCDC88A, CCDC91, CCN2, CD33, CD36, CD3E,
CD44, CD55, CD59, CD74, CDH15, CDK13, CDK5RAP2, CEP128, CEP57, CEP83, CEP85, CERKL, CERT1, CFP, CHAC1, CHEK2, CHGA, CHID1, CHORDC1, CHPF, CHPF2, CHST10, CHST11, CHST12, CHST13,
CHST14, CHST15, CHST2, CHST4, CHST8, CHST9, CHSY1, CHSY3, CLASP1, CLASP2, CLCN3, CLCN5, CLDN20, CLEC16A, CLEC18A, CLEC18B, CLEC18C, CLIC5, CLINT1, CLIP3, CLN3, CLN5, CLSPN, CLTA, CLTC,
CLTCL1, CLVS1, CLVS2, CNST, CNTNAP2, COG1, COG2, COG3, COG4, COG5, COG6, COG7, COG8, COMMD9, COPB1, COPB2, COPE, COPZ2, CORO7-PAM16, CPE, CPQ, CRACR2A, CREB3L3, CREB3L4, CSDE1,
CSGALNACT1, CSGALNACT2, CSNK1D, CSPG4, CSPG5, CST3, CST7, CTLA4, CTSL, CTTN, CUL7, CUX1, CXCL14, CXXC1, CYTH1, CYTH3, CYTH4, DACH1, DAG1, DAOA, DAPK2, DBI, DCLRE1C, DCN, DDHD2,
DDX18, DDX54, DEFA1, DEFA1B, DEFA3, DEFA4, DEFA5, DEFA6, DEFB1, DEFB103A, DEFB103B, DEFB4A, DEFB4B, DENND4B, DENND4C, DENND5A, DIPK2A, DLG1, DNAAF6, DNAJC5, DNM1L, DNM2, DNMBP, DOCK4, DPY30,
DRAM2, DSEL, DUSP28, DUX4, DYM, DYNAP, DYNC2H1, EBAG9, EEF1AKMT4-ECE2, EI24, EIPR1, ELF3, EMC8, EMP2, ENPP7, ENTPD6, ERGIC2, ERO1A, ESCO2, ESR1, EXT1, EXT2, EXTL3, F2R, F2RL1,
F7, F8, F9, FAM110A, FAM114A1, FAM174B, FAM20B, FAM20C, FAM241A, FAM3C, FAM91A1, FASN, FBF1, FBXW8, FCGR2A, FCMR, FES, FGD1, FGD2, FGD3, FGD4, FGD5, FGD6, FGF23, FGFR2,
FGFR3, FGFR4, FGFRL1, FHDC1, FIG4, FKRP, FKTN, FMNL3, FMOD, FNDC3A, FOLR2, FURIN, FUT1, FUT2, FUT3, FUT4, FUT5, FUT6, FUT7, FUT8, FUT9, FYCO1, FZD9, G2E3, GABARAPL2,
GAK, GAL3ST1, GALNT1, GALNT2, GALNT3, GALNT6, GALT, GAPT, GARIN1A, GARIN1B, GARIN3, GARIN4, GARIN5A, GAS6, GASK1B, GBA1, GBA2, GBP1, GCC2, GCNT1, GCNT2, GCNT3, GCNT4, GDF15, GDNF,
GFY, GGA2, GGA3, GIGYF2, GKAP1, GKN1, GLB1, GLCE, GLIPR2, GLYCTK, GNAS, GNPTAB, GNPTG, GOLGA1, GOLGA2, GOLGA3, GOLGA4, GOLGA7, GOLIM4, GOLM1, GOLM2, GOLPH3, GOLT1A, GORAB, GORASP1,
GORASP2, GOSR2, GPC1, GPC2, GPC3, GPC5, GPC6, GPER1, GPR108, GPR143, GPSM1, GRM6, GRN, GSAP, H1-0, HACE1, HAS2, HAS3, HDAC3, HDAC5, HEPACAM2, HERC1, HHAT, HIP1, HLA-A,
HLA-B, HLA-C, HLA-DPA1, HLA-DQA1, HLA-DQA2, HLA-DQB2, HLA-DRA, HLA-DRB1, HLA-DRB5, HLA-E, HLA-F, HLA-G, HOOK2, HOOK3, HS3ST1, HS3ST2, HS3ST3A1, HS3ST3B1, HS3ST5, HS3ST6, HS6ST1, HSPB6, HSPG2, HTR7, HYAL2,
IFT20, IGF2R, IGFBP1, IL15, IL15RA, IL17RD, INPP5K, INPPL1, INS, IPO5, IRGM, ITFG2, ITM2B, ITM2C, JAKMIP2, JAM3, KCNA5, KCNJ6, KCNS3, KDR, KEL, KERA, KIAA0319L, KIF13A, KIF1C,
KLF5, KLHL20, LALBA, LAPTM4A, LARGE1, LDLR, LEPROT, LFNG, LGR5, LGR6, LHB, LIPF, LIPG, LITAF, LLGL1, LMTK2, LPCAT1, LPCAT2, LRPAP1, LRRK2, LTBR, LUM, LYN, LYSET, LYSMD3,
LZTR1, LZTS1, MACF1, MALL, MAN1B1, MANEA, MAP2K1, MAP2K2, MAP4K2, MAPK1, MAPK15, MAPK3, MAPK8IP3, MAPKAP1, MARCHF2, MARCHF4, MARCHF8, MARCHF9, MARF1, MCOLN1, METTL3, MGAT4C, MIF4GD, MINK1, MLANA,
MMD, MMD2, MMGT1, MMP11, MMP12, MMP14, MMP16, MMP24, MOB4, MOGAT2, MOGAT3, MOSMO, MPHOSPH9, MPIG6B, MPL, MPLKIP, MPPE1, MS4A4A, MS4A7, MSH6, MSLN, MTTP, MUC1, MUC12, MUC13,
MUC16, MUC17, MUC21, MUC3B, MUC4, MUC5AC, MUCL1, MYDGF, MYMK, MYO18A, MYO6, MYOC, MYRF, NAA11, NAA25, NAA60, NANOS3, NAPEPLD, NAT8, NBEA, NCALD, NCAM1, NCAN, NCSTN, NDFIP2,
NDRG2, NDUFA2, NECAB3, NEDD4, NEO1, NFE2L2, NHS, NIPAL1, NLRP2, NLRP3, NLRP5, NMNAT2, NMT2, NOD2, NOSIP, NOTCH1, NOTCH2, NOTCH3, NOTCH4, NPY, NSG1, NSG2, OBSL1, OCIAD1, OCIAD2,
OCRL, OGN, OMD, OPALIN, OPRM1, OPTN, OSBP, OSBPL11, P3H2, PAK4, PAQR3, PAQR4, PARM1, PCGF5, PCSK6, PCSK9, PDCD10, PDE2A, PDE4DIP, PDGFA, PDGFB, PDGFC, PDGFD, PDGFRA, PDGFRB,
PDXDC1, PEX5, PGAP2, PGAP4, PHETA1, PHETA2, PHF7, PI4KB, PIDD1, PIK3C2A, PIKFYVE, PISD, PITPNB, PKD1, PKDCC, PKHD1, PKMYT1, PKN3, PLAGL1, PLD3, PLEKHA8, PLEKHM3, PLIN3, PLK3, PLOD3,
PLPP3, PLSCR1, PMEPA1, PNRC2, PODXL2, POFUT2, POFUT3, POLK, POMGNT1, POSTN, PPHLN1, PPIL2, PPP1R15A, PPP2R3C, PPP2R5C, PPT1, PRCD, PRDM2, PRELP, PRKAA2, PRKCSH, PRKD1, PRKD2, PRKN, PRMT5,
PRNP, PROC, PROS1, PROZ, PRUNE2, PSEN1, PSEN2, PSENEN, PSMG1, PTGS1, PTHLH, PTPRN, PWP1, PXYLP1, PYCARD, QPCTL, QSOX1, RAB10, RAB11A, RAB11FIP3, RAB11FIP5, RAB13, RAB14, RAB1A, RAB1B,
RAB20, RAB21, RAB29, RAB31, RAB33B, RAB34, RAB36, RAB39A, RAB39B, RAB3GAP1, RAB6A, RAB6B, RAB6C, RAB7B, RAB8A, RAB9A, RABEPK, RABGAP1L, RAD23A, RAP1GAP, RASGRP1, RASSF2, RBFOX1, RELCH, RER1,
RETREG1, RGS19, RHBDD2, RHBDF1, RHBDF2, RHOBTB3, RHOD, RIC3, RIPOR1, RIT2, RMDN2, RNASE1, RNASE3, RND3, RNF125, RNF144A, RNF183, RNF24, RPS12, RTN1, RTN3, RXYLT1, S100A1, SART1, SCAMP2,
SCAMP5, SCAP, SCARB2, SCLY, SCOC, SCYL1, SCYL3, SDC1, SDC2, SDC3, SDCBP2, SDE2, SEC16A, SECTM1, SEMA6D, SERPINA1, SERPINA2, SERPINB9, SGMS1, SGMS2, SH3GL2, SHH, SIPA1L3, SIX5, SLA2,
SLC10A7, SLC11A2, SLC16A13, SLC22A13, SLC24A5, SLC25A23, SLC26A11, SLC26A9, SLC29A3, SLC2A1, SLC2A4, SLC30A1, SLC30A10, SLC30A5, SLC30A6, SLC30A7, SLC35A2, SLC35A4, SLC35A5, SLC35B2, SLC35B3, SLC35C1, SLC35D2, SLC35D4, SLC35E1,
SLC35G2, SLC35H1, SLC38A10, SLC39A13, SLC39A9, SLC50A1, SLC6A4, SLC9A7, SLC9A8, SLCO1B1, SLPI, SMAD6, SMPD4, SNAP29, SNTB2, SNX17, SNX9, SOD3, SORL1, SORT1, SPAG17, SPATA16, SPEF2, SPNS1, SPRR3,
SPRY1, SRCAP, SREBF1, SREBF2, SRGN, ST3GAL1, ST3GAL2, ST3GAL6, ST6GALNAC1, ST6GALNAC2, ST6GALNAC3, ST6GALNAC4, ST6GALNAC5, ST6GALNAC6, ST8SIA1, ST8SIA2, ST8SIA3, ST8SIA4, ST8SIA6, STEAP2, STH, STING1, STIP1, STK26, STRN3,
STS, STX10, STX12, STX16, STX8, SULF1, SYAP1, SYBU, SYNE1, SYT4, TAF11, TANGO2, TAPBP, TAS1R3, TAS2R16, TBC1D14, TBC1D20, TBC1D23, TDRD3, TENM2, TENT4A, TGFB1, TGFBI, TGM4, TGOLN2,
TIMM50, TLR1, TLR2, TLR3, TLR6, TLR7, TLR8, TLR9, TM9SF2, TM9SF4, TMBIM1, TMBIM4, TMC6, TMC8, TMED1, TMED2, TMED3, TMED9, TMEM115, TMEM165, TMEM167A, TMEM167B, TMEM214, TMEM230, TMEM43,
TMEM59, TMEM79, TMEM87A, TNFRSF10A, TNFRSF1A, TNKS, TNRC6A, TP73, TPPP, TPTE2, TRAPPC1, TRAPPC11, TRAPPC12, TRAPPC14, TRAPPC2, TRAPPC2L, TRIM22, TRIM23, TRIM3, TRIM68, TRIP10, TRIP11, TRPM4, TRRAP, TSC2,
TSNAX, TTF2, TXNDC8, UBIAD1, UBXN2A, UGCG, UMOD, UNC13B, UNC93B1, USP32, USP6NL, UST, VAC14, VAMP3, VAMP7, VAPA, VAPB, VCAM1, VCAN, VGF, VIPAS39, VPS13A, VPS13B, VPS33B, VPS51,
VPS52, VPS53, VPS54, VRK1, VTI1A, VTI1B, WDFY1, WDR11, WDR44, WDR77, WHAMM, WIPI1, WLS, WNT1, WNT3, WNT3A, WNT4, WNT5A, WNT5B, WNT6, WNT7A, WNT7B, WSCD1, WWOX, XYLT1,
XYLT2, YES1, YIPF1, YIPF6, YKT6, ZDHHC1, ZDHHC13, ZDHHC15, ZDHHC18, ZDHHC2, ZDHHC21, ZDHHC22, ZDHHC3, ZDHHC4, ZDHHC5, ZDHHC7, ZDHHC8, ZDHHC9, ZFPL1, ZFYVE1, ZG16, ZMYND8, ZNF148, ZNF547, ZNF622

Gene set: GOLGI APPARATUS
